# VA2(WBbt:0004870)

Organism: Caenorhabditis elegans
Source: WormEnrichr library Anatomic Associations WormBase 2018
Set type: genes associated with an anatomical structure

Genes (12):
- ace-2 (Carboxylic ester hydrolase)
- bnc-1 (Basonuclin zinc finger protein homolog)
- cfi-1 (AT-rich interactive domain-containing protein cfi-1)
- cho-1 (High-affinity choline transporter 1)
- dbl-1 (Protein dbl-1)
- del-1 (Amiloride-sensitive sodium channel subunit alpha;Degenerin del-1)
- exc-7 (RRM domain-containing protein)
- mab-21 (Protein male abnormal 21)
- pag-3 (Zinc finger protein GFI1 homolog pag-3)
- ptl-1 (Microtubule-associated protein)
- unc-17 (Vesicular acetylcholine transporter unc-17)
- unc-6 (Netrin unc-6)
